catalytic activity, acting on a nucleic acid
Caenorhabditis elegans, Gene Ontology annotations

Catalytic activity that acts to modify a nucleic acid.

Identifier: GO:0140640
Parent terms: is a catalytic activity
Child terms with annotated genes: helicase activity (87); nuclease activity (128); mRNA cytidine N-acetyltransferase activity (1); catalytic activity, acting on DNA (124); catalytic activity, acting on RNA (292); annealing activity (2)
Aspect: molecular function
Further genes annotated only to more specific terms: 423
Evidence codes: IEA electronic annotation

Genes annotated directly (3):
- C25F9.2 (DNA-directed DNA polymerase): enables, IEA
- damt-1 (DNA N6-methyl methyltransferase): enables, IEA
- nath-10 (RNA cytidine acetyltransferase): enables, IEA
